Organism: Danio rerio
Source: Alliance of Genome Resources disease annotations
Evidence codes: IEA electronic annotation

Associated genes (1):
- nup107 (nucleoporin 107): implicated via orthology, IEA based on NUP107 (Hsa)

Disease: Galloway-Mowat syndrome 7
A Galloway-Mowat syndrome that has material basis in homozygous or compound heterozygous mutation in the NUP107 gene on chromosome 12q15.
Identifier: DOID:0061290
Synonyms: GAMOS7
Parent terms: is a autosomal recessive disease; is a Galloway-Mowat syndrome
